Transcription factor: ZNF124 (zinc finger protein 124)
Species: Homo sapiens
Database: ChEA3 tissue library, other lower GI
Content: genes co-expressed with the factor in samples of this tissue

Co-expressed genes (300):
ZNF91, AC092881.1, COL10A1, CCSER1, NRIP1, ZNF451, PARP8, ZNF460, DMXL1, ATAD2B, BIRC6, SMAD2, ERCC6L2, RALGAPA1, RP11-231N9.1, PHF20L1, GDAP2, BRWD1, ZNF280D, WDR7, SMG1P3, TAS2R46, ZNF484, ZNF407, RICTOR,
MGA, TET2, ARID2, ZNF587B, RP11-225N10.3, JMJD1C, ATM, USP34, FAM204BP, RP11-536C10.3, BLTP1, INTS6, ZNF292, TAS2R30, SETX, FRK, AC097721.1, RBM15, TAS2R15P, ZNF808, ZBED6, SMCHD1, ALMS1, LCORL, RPAP2,
ZBTB37, B3GALT2, PHF3, ZNF141, RGPD8, FBXL4, ZNF805, ITPR2, RIF1, MYCBP2, ZNF780A, USP15, CLN5, MAP3K1, CEP350, PUS7L, RP11-177N22.2, SHPRH, RAPGEF6, NPAT, DOP1A, ZNF417, MCM9, MORC3, MLH3,
CYB5R4, DST, NIPBL, MKLN1, DENND4C, AC023271.1, LRBA, OTULIN, BAZ2B, ZNF148, PDHA1P1, FAM135A, PIK3C3, REL, CDC42EP3P1, TAS2R64P, N4BP2, ERCC6, HERC1, CEP192, ZNF638, KYNU, GLRX5, ASB3, STXBP4,
UNC80, LIN7C, ZZZ3, MMS22L, ARHGAP5, ZNF644, ARL5A, GPATCH2L, SKIL, NOPCHAP1, ASH1L, UBR3, IFNK, TAS2R50, TRIP11, UBR1, MBD5, DDX18P1, THADA, INO80D, RTTN, AKR1B15, TMEM182, ZDHHC21, MAB21L3,
KIAA1328, CPLANE1, RP11-631M6.3, SMG1, TOGARAM1, TRPM7, ARFGEF1, ATF7IP, MED13, PIAS2, GS1-165B14.2, RP11-453N18.1, NF1, TBL1XR1, CHD1, STAG1, SFT2D2, ZC3H11D, EVI5, RLIM, CCNH, PTPN4, B4GALNT2, RBM12B, FGD6,
RNF169, RP11-820K3.4, CLASP2, SNX13, RNF138P1, CYSLTR2, MIPOL1, DENND4A, SPG11, SETD2, RGPD6, AQR, RLF, RP11-1264N5.1, MARCHF1, TASOR2, HBS1L, ATP9B, MDN1, TPH2, ZNF678, AC073052.1, TET1, PRDM5, TPR,
DDHD1, TMEM14EP, ZNF782, RALGAPA1P1, MON2, MAPK6P3, SLC2A3P4, SRD5A1, LCLAT1, KPNA5, GADL1, PPIP5K2, PARP15, COL19A1, BPTF, KLHL11, ZNF254, DMXL2, RO60, DDX18P5, LRIG2, PRR14L, RP11-420A21.1, FTH1P25, AL023806.1,
VCPIP1, RC3H1, PCM1, RELCH, USP37, ZNF800, UTRN, SMG1P5, ZNF480, FGF13, APC, VPS13A, AC000367.1, SMG1P1, RAD17P2, FER, GAPDHP39, ZNF121, POLA1, ZNF81, FSIP2, AHR, KNTC1, MYO9A, PHIP,
ARIH1, WDPCP, GNAI3, ZNF780B, AKAP9, NSFP1, RP11-274J7.3, SCAF8, ARHGAP15, RP11-330C7.3, UBR2, HECTD1, TAS2R63P, WAPL, PHC3, ZNF594, OXNAD1, KIAA0825, ZNF772, DCP2, NFE2L3, ATR, TULP4, HEATR5B, MTAP,
GPR18, TESPA1, FAM228B, ARMC8, SHISA9, ARAP2, CCDC125, PTPN2P1, MBNL3, DNAH14, TEX9, ZNF736, RPL7P14, BMPR1A, BACH1, RP11-351O1.4, ARHGAP42, NCBP1, LRP6, RP11-277I20.2, PLEKHA3, TRAPPC3L, ZNF37A, ANKRD44, ZNF462,
RP11-329J18.4, RP11-631M21.7, ATP7A, SP3, ZNF207, DENND1B, VPS13B, NBAS, SMG1P4, ZSCAN30, LCOR, TAS2R19, STXBP5, PSMD10P1, PDK1, DYRK1A, TIGD1, RP11-160A9.3, ZNF776, TRIP12, CRYBG3, SPATA6L, EDDM3CP, ZNF493, UBR5
